Organism: Homo sapiens
Source: ChEA3 tissue library, brain
Content: genes co-expressed with the factor in samples of this tissue

Co-expressed genes (300):
PLSCR2, RP11-51C14.1, AC007790.4, RPS4XP15, AC093106.6, AC027612.4, COX5BP3, RP11-287D1.3, RP11-201O14.2, RP11-366M4.15, TJP3, LEKR1, MISFA, CENPL, RP11-109N23.5, GRIK3, ZNF223, DUSP14, RP11-108O10.8, KLHL12, AC125238.2, H4C15, ZNF652, BNIP1, DAAM1,
NEURL4, PLA2G5, KCTD9P1, ARRDC1, IZUMO4, RP11-316K19.3, FNDC4, RPL21P12, OARD1, AC254944.1, PPP1R26P1, FANCD2P2, SPA17, MAP1S, MIR9-1HG, NDE1P2, LOXHD1, RNF223, SOCS2, RPS4XP10, RPL21P28, AC068491.3, AC004076.7, SPHAR, PIGC,
DSN1, MRPS34, DHDDS, ELMOD2, CTD-2158P22.4, C17orf58, LDHAP4, RNF13, NRGN, TMEM210, FEZF1, RPL30P4, BUB1B-PAK6, FBXL16, ARHGDIG, PLAUR, AMY1B, SCN1B, RP11-401N16.2, NAPA, CYTH3, AMY1A, PRKAR1B, HNRNPA1P63, CEP89,
ABCC5, CPLX1, PSD, CELA3B, KCNAB2, ASPNAT, SLC17A7, SNCB, PICK1, KCNJ4, HCN2, KCNH3, MAP3K10, XYLT2, SEC14L3, PACSIN1, DMTN, LYNX1, ABHD8, SEPTIN5, FOXD4L5, JPH3, PANX2, ZC2HC1A, PHYHIP,
FAM163B, RPS7P13, POU6F1, FSD1, KIFC2, CEND1, PRRT1, RAB3A, EEF1A2, DUXA, UNC5A, TMEM59L, DGKZ, FAIM2, AJM1, HAPLN4, AC255361.1, TK1, FABP2, AGGF1P8, CASKIN1, FKBP8, SLC22A17, NCDN, TOLLIP,
SYN1, PRKCG, SLC22A11, WBP2, DDN, CA11, FBXO44, DIRAS1, PNMA8B, NGEF, VENTX, KLK7, RUNDC3A, ARL15, IQSEC3, ITPKA, CERKL, NEURL1, SEMA6B, MAPK8IP2, KNDC1, CBX7, BRSK1, RP11-619A10.1, PDZD4,
SIRPA, TDRD1, CLEC4C, PITPNM2, ADAP1, EXTL1, SYT12, CABP1, GABRD, AGAP3, SLC6A17, SCAMP5, JPH4, SNPH, GDF5-AS1, TNK2, RP5-1187M17.10, CAMTA2, LGI3, SLC6A7, C1orf216, HPCA, PALM, ABTB1, CHRM1,
FBXO41, IQSEC2, SLC8A2, SLC25A23, CDK5R2, TLCD1, KCNC3, KCNJ9, SCRT1, SYNPO, TLE5, CAMKK1, CNTNAP1, PIP5K1C, NGB, MAPRE3, TNFSF12, C11orf96, ICAM5, STMN3, DLG4, RNF208, CPLX2, RPH3A, CD180,
CDH22, RHBDL1, GRIN1, KLC2, C17orf75, SYNGR1, SLC25A22, GOLGA7B, CALY, PRRT2, CTSE, YPEL3, ITPK1, EPHB6, PDXP, ADAM11, GPR162, STX1B, CAMK2B, SGCA, SLC12A5, HR, GTSF1, GALNT9, TMEM240,
GRK2, LRTM2, SPRYD3, SHANK1, TPPP, HRH3, DNM1, RBFOX3, VWA5B2, RP13-198D9.4, RASD2, ASPHD1, VWC2, CDKN2D, SYP, ARHGEF4, GIT1, PLEKHM2, LMTK3, NPTXR, CEP170B, FANCD2, NBL1, TMEM151B, KCNF1,
WSB2, PNCK, THY1, BEGAIN, NCS1, CARMIL2, CDK18, RGS22, IGSF8, ARHGEF25, INSYN1, RSU1, CLEC2L, PPFIA3, DLGAP3, NYAP1, RAPGEFL1, MAPK8IP1, LMTK1, MGAT5B, CRTC1, ADGRB2, CALM3, AGAP2, STAC2,
ATP6V1G2, SULT4A1, MT-ND1, NSMF, DAB2IP, CACNG3, CLIP3, TUBB4A, KCNS1, GGA3, ADORA1, MAPK8IP3, CTXN1, PRKCZ, RP11-420K14.6, DGAT2, MGLL, CAMK2A, RAP1GAP, ST6GALNAC6, FXYD1, QPCTL, IQSEC1, TMEM151A, PPP2R2C

Transcription factor: BHLHA9 (basic helix-loop-helix family member a9)
